# tubulin complex assembly (GO:0007021)

Organism: Drosophila melanogaster
Source: FlyEnrichr library GO Biological Process GeneRIF
Set type: genes linked to the term through PubMed papers that mention both

Genes (11):
BubR1 cnn east fzy gammaTub23C Grip71 Grip84 mad2 Mgtor polo wac
